Organism: Canis lupus familiaris
Source: Gene Ontology annotations
Aspect: biological process
Evidence codes: IEA electronic annotation

Genes annotated directly (1):
- SLC4A3 (solute carrier family 4 member 3): involved in, IEA

GO term: pH reduction
Any process that reduces the internal pH of an organism, part of an organism or a cell, corresponding to an increase in hydrogen ion concentration.
Identifier: GO:0045851
Synonyms: acidification
Parent terms: is a regulation of pH
